cataract 18
Homo sapiens, Alliance of Genome Resources disease annotations

A cataract that has material basis in homozygous mutation in the FYCO1 gene on chromosome 3p21.3.

Identifier: DOID:0110238
Synonyms: autosomal recessive congenital cataract 2; cataract 18 autosomal recessive; CATC2; CTRCT18; FYCO1-RELATED CONDITION
Parent terms: is a autosomal recessive disease; is a cataract
Evidence codes: IAGP association of genotype and phenotype

Associated genes (1):
- FYCO1 (FYVE and coiled-coil domain autophagy adaptor 1): implicated, IAGP
